Organism: Candidozyma auris
Source: Gene Ontology annotations
Aspect: cellular component
Evidence codes: IEA electronic annotation

Genes annotated directly (2):
- B9J08_002401: located in, IEA
- B9J08_005213: located in, IEA

GO term: plasma membrane raft
A membrane raft that is part of the plasma membrane.
Identifier: GO:0044853
Parent terms: is a membrane raft; is a plasma membrane region
